Organism: Mus musculus
Source: Gene Ontology annotations
Aspect: biological process
Evidence codes: IEA electronic annotation

Genes annotated directly (1):
- Grin3a (glutamate receptor ionotropic, NMDA3A): involved in, IEA

GO term: mesencephalic trigeminal nucleus development
The process whose specific outcome is the progression of the mesencephalic trigeminal nucleus over time, from its formation to the mature structure.
Identifier: GO:0021739
Parent terms: is a trigeminal sensory nucleus development
